Set: MP_HEART_INFLAMMATION
Species: Mus musculus
Database: MSigDB 2026.2.Mm, Mammalian Phenotype Ontology
Description: local accumulation of fluid, plasma proteins, and leukocytes in the heart
Exact source: MP:0001853

Members (40):
Dmd Il2 Tnf Apex1 Tgfb1 Notch1 Arih2 Dsg2 Map3k1 Chd2 Sectm1a Fgfr2 Tlr3 Rbpj Wrn Zfp36 Ppp1r13l Bcl6 Nckap1l Ppara Uvrag Ticam1 Socs1 Tax1bp1 Xcl1
Ace2 Mmp9 Trex1 Lpo Nlrp1a Slc2a4 Clu Sgca Ppia Ctla4 mt-Co1 Gja1 Serpine1 Lrrc25 Ahr
